Organism: Mus musculus
Source: miEAA, miRPathDB GO Biological process mature

microRNAs (5):
mmu-miR-1983 mmu-miR-1b-3p mmu-miR-3097-5p mmu-miR-412-3p mmu-miR-471-3p

microRNA set: carboxylic acid transmembrane transport
